# Macrophage, Skin, Melanoma

Organism: Mus musculus
Source: CellMarker 2.0
Tissue: Skin
Condition: Melanoma

Marker genes (104):
- Acsl1 (acyl-CoA synthetase long-chain family member 1): experiment (PMID 32051401)
- Adap2 (ArfGAP with dual PH domains 2): experiment (PMID 32051401)
- Aif1 (allograft inflammatory factor 1): experiment (PMID 32051401)
- Apoc1 (apolipoprotein C-I): experiment (PMID 32051401)
- BC100530: experiment (PMID 32051401)
- Bcl2a1a (B cell leukemia/lymphoma 2 related protein A1a): experiment (PMID 32051401)
- Bcl2a1b (B cell leukemia/lymphoma 2 related protein A1b): experiment (PMID 32051401)
- Bcl2a1d (B cell leukemia/lymphoma 2 related protein A1d): experiment (PMID 32051401)
- C1qa (complement component 1, q subcomponent, alpha polypeptide): experiment (PMID 32051401)
- C1qb (complement component 1, q subcomponent, beta polypeptide): experiment (PMID 32051401)
- C1qc (complement component 1, q subcomponent, C chain): experiment (PMID 32051401)
- C3ar1 (complement component 3a receptor 1): experiment (PMID 32051401)
- C5ar1 (complement component 5a receptor 1): experiment (PMID 32051401)
- Ccr1 (C-C motif chemokine receptor 1): experiment (PMID 32051401)
- Ccr1l1 (C-C motif chemokine receptor 1 like 1): experiment (PMID 32051401)
- Cd14 (CD14 antigen): experiment (PMID 30462277, 32051401)
- Cd163 (CD163 antigen): experiment (PMID 32051401)
- Cd300e (CD300E molecule): experiment (PMID 32051401)
- Cd68 (CD68 antigen): experiment (PMID 30462277, 32051401)
- Cd86 (CD86 antigen): experiment (PMID 32051401)
- Clec4a1 (C-type lectin domain family 4, member a1): experiment (PMID 32051401)
- Clec4a2 (C-type lectin domain family 4, member a2): experiment (PMID 32051401)
- Clec4a3 (C-type lectin domain family 4, member a3): experiment (PMID 32051401)
- Clec4a4 (C-type lectin domain family 4, member a4): experiment (PMID 32051401)
- Clec4b1 (C-type lectin domain family 4, member b1): experiment (PMID 32051401)
- Clec7a (C-type lectin domain family 7, member a): experiment (PMID 32051401)
- Csf1r (colony stimulating factor 1 receptor): experiment (PMID 32051401)
- Csf3r (colony stimulating factor 3 receptor): experiment (PMID 32051401)
- Cxcl16 (C-X-C motif chemokine ligand 16): experiment (PMID 32051401)
- F13a1 (coagulation factor XIII, A1 subunit): experiment (PMID 32051401)
- Fcer1g (Fc receptor, IgE, high affinity I, gamma polypeptide): experiment (PMID 32051401)
- Fcgr1 (Fc receptor, IgG, high affinity I): experiment (PMID 32051401)
- Fcgr2b (Fc receptor, IgG, low affinity IIb): experiment (PMID 32051401)
- Fcgr3 (Fc receptor, IgG, low affinity III): experiment (PMID 32051401)
- Fcgr4 (Fc receptor, IgG, low affinity IV): experiment (PMID 32051401)
- Fgl2 (fibrinogen-like protein 2): experiment (PMID 32051401)
- Fgr (FGR proto-oncogene, Src family tyrosine kinase): experiment (PMID 32051401)
- Fpr1 (formyl peptide receptor 1): experiment (PMID 32051401)
- Ftl1 (ferritin light polypeptide 1): experiment (PMID 32051401)
- Ftl1-ps1 (ferritin light polypeptide 1, pseudogene 1): experiment (PMID 32051401)
- Gk (glycerol kinase): experiment (PMID 32051401)
- Glul (glutamate-ammonia ligase): experiment (PMID 32051401)
- Gm29094: experiment (PMID 32051401)
- Gpx1 (glutathione peroxidase 1): experiment (PMID 32051401)
- Hck (Hck proto-oncogene, Src family tyrosine kinase): experiment (PMID 32051401)
- Hk3 (hexokinase 3): experiment (PMID 32051401)
- I830077J02Rik (RIKEN cDNA I830077J02 gene): experiment (PMID 32051401)
- Ifi205 (interferon activated gene 205): experiment (PMID 32051401)
- Ifi211 (interferon activated gene 211): reported as Mnda; experiment (PMID 32051401)
- Igsf6 (immunoglobulin superfamily, member 6): experiment (PMID 32051401)
- Il18 (interleukin 18): experiment (PMID 32051401)
- Il4i1 (interleukin 4 induced 1): experiment (PMID 32051401)
- Itgam (integrin alpha M): experiment (PMID 34329585)
- Itgax (integrin alpha X): experiment (PMID 32051401)
- Lilra5 (leukocyte immunoglobulin-like receptor, subfamily A (with TM domain), member 5): experiment (PMID 32051401)
- Lipa (lipase A, lysosomal acid type): experiment (PMID 32051401)
- Lrrc25 (leucine rich repeat containing 25): experiment (PMID 32051401)
- Lst1 (leukocyte specific transcript 1): experiment (PMID 32051401)
- Lyz1 (lysozyme 1): experiment (PMID 32051401)
- Lyz2 (lysozyme 2): experiment (PMID 32051401)
- Mafb (MAF bZIP transcription factor B): experiment (PMID 32051401)
- Mndal (myeloid nuclear differentiation antigen like): experiment (PMID 32051401)
- Ms4a4a (membrane-spanning 4-domains, subfamily A, member 4A): experiment (PMID 32051401)
- Ms4a4b (membrane-spanning 4-domains, subfamily A, member 4B): experiment (PMID 32051401)
- Ms4a4c (membrane-spanning 4-domains, subfamily A, member 4C): experiment (PMID 32051401)
- Ms4a4d (membrane-spanning 4-domains, subfamily A, member 4D): experiment (PMID 32051401)
- Ms4a6b (membrane-spanning 4-domains, subfamily A, member 6B): experiment (PMID 32051401)
- Ms4a6c (membrane-spanning 4-domains, subfamily A, member 6C): experiment (PMID 32051401)
- Ms4a6d (membrane-spanning 4-domains, subfamily A, member 6D): experiment (PMID 32051401)
- Ms4a7 (membrane-spanning 4-domains, subfamily A, member 7): experiment (PMID 32051401)
- Msr1 (macrophage scavenger receptor 1): experiment (PMID 32051401)
- Ncf2 (neutrophil cytosolic factor 2): experiment (PMID 32051401)
- Ninj1 (ninjurin 1): experiment (PMID 32051401)
- Nlrp3 (NLR family, pyrin domain containing 3): experiment (PMID 32051401)
- Npl (N-acetylneuraminate pyruvate lyase): experiment (PMID 32051401)
- Olr1 (oxidized low density lipoprotein (lectin-like) receptor 1): experiment (PMID 32051401)
- Pilra (paired immunoglobin-like type 2 receptor alpha): experiment (PMID 32051401)
- Pilrb1 (paired immunoglobin-like type 2 receptor beta 1): experiment (PMID 32051401)
- Pilrb2 (paired immunoglobin-like type 2 receptor beta 2): experiment (PMID 32051401)
- Plaur (plasminogen activator, urokinase receptor): experiment (PMID 32051401)
- Plbd1 (phospholipase B domain containing 1): experiment (PMID 32051401)
- Plin2 (perilipin 2): experiment (PMID 32051401)
- Ptafr (platelet-activating factor receptor): experiment (PMID 32051401)
- Rab20 (RAB20, member RAS oncogene family): experiment (PMID 32051401)
- Rassf4 (Ras association (RalGDS/AF-6) domain family member 4): experiment (PMID 32051401)
- Rnf144b (ring finger protein 144B): experiment (PMID 32051401)
- Serpina1b (serine (or cysteine) preptidase inhibitor, clade A, member 1B): experiment (PMID 32051401)
- Serpina1c (serine (or cysteine) peptidase inhibitor, clade A, member 1C): experiment (PMID 32051401)
- Serpina1d (serine (or cysteine) peptidase inhibitor, clade A, member 1D): experiment (PMID 32051401)
- Siglec1 (sialic acid binding Ig-like lectin 1, sialoadhesin): experiment (PMID 32051401)
- Siglece (sialic acid binding Ig-like lectin E): experiment (PMID 32051401)
- Slamf8 (SLAM family member 8): experiment (PMID 32051401)
- Slc11a1 (solute carrier family 11 (proton-coupled divalent metal ion transporters), member 1): experiment (PMID 32051401)
- Slc31a2 (solute carrier family 31, member 2): experiment (PMID 32051401)
- Slc7a7 (solute carrier family 7 (cationic amino acid transporter, y+ system), member 7): experiment (PMID 32051401)
- Slco2b1 (solute carrier organic anion transporter family, member 2b1): experiment (PMID 32051401)
- Spp1 (secreted phosphoprotein 1): experiment (PMID 32051401)
- Stfa2l1 (stefin A2 like 1): experiment (PMID 32051401)
- Tbxas1 (thromboxane A synthase 1, platelet): experiment (PMID 32051401)
- Tlr2 (toll-like receptor 2): experiment (PMID 32051401)
- Tnfsf13 (tumor necrosis factor (ligand) superfamily, member 13): experiment (PMID 32051401)
- Tymp (thymidine phosphorylase): experiment (PMID 32051401)
- Tyrobp (TYRO protein tyrosine kinase binding protein): experiment (PMID 32051401)
- Vsig4 (V-set and immunoglobulin domain containing 4): experiment (PMID 32051401)

Cell Ontology: CL:0000235
Papers: scFTD-seq: freeze-thaw lysis based, portable approach toward highly distributed single-cell 3' mRNA profiling. Nucleic acids research 2019 (PMID 30462277) | Stroma remodeling and reduced cell division define durable response to PD-1 blockade in melanoma. Nature communications 2020 (PMID 32051401) | Commensal bacteria and fungi differentially regulate tumor responses to radiation therapy. Cancer cell 2021 (PMID 34329585)
